Organism: Danio rerio
Source: Alliance of Genome Resources disease annotations
Evidence codes: IEA electronic annotation

Associated genes (1):
- itgav (integrin subunit alpha V): implicated via orthology, IEA based on ITGAV (Hsa)

Disease: immune dysregulation, neurodevelopmental defects, and colitis
A physical disorder characterized by eye and brain abnormalities, inflammatory bowel disease, immune dysregulation, and other developmental issues that has material basis in homozygous or compound heterozygous mutation in the ITGAV gene on chromosome 2q32.
Identifier: DOID:0070720
Synonyms: IDNDC
Parent terms: is a autosomal recessive disease; is a physical disorder
